# negative regulation of protein deubiquitination

Organism: Canis lupus familiaris
Source: Gene Ontology annotations
Aspect: biological process
Evidence codes: IEA electronic annotation

Any process that decreases the frequency, rate or extent of protein deubiquitination. Protein deubiquitination is the removal of one or more ubiquitin groups from a protein.

Genes annotated directly (1):
- TRIM21 (tripartite motif containing 21): involved in, IEA

Further genes annotated to more specific terms (1):
UBXN1

Identifier: GO:0090086
Parent terms: is a regulation of protein deubiquitination; is a negative regulation of protein modification by small protein conjugation or removal
Regulates: negatively regulates protein deubiquitination
Child terms with annotated genes: negative regulation of protein K48-linked deubiquitination (1)
